positive regulation of immunoglobulin mediated immune response
Xenopus tropicalis, Gene Ontology annotations

Any process that activates or increases the frequency, rate, or extent of an immunoglobulin mediated immune response.

Identifier: GO:0002891
Synonyms: up regulation of immunoglobulin mediated immune response; up-regulation of immunoglobulin mediated immune response; upregulation of immunoglobulin mediated immune response
Parent terms: is a positive regulation of B cell mediated immunity; is a regulation of immunoglobulin mediated immune response
Regulates: positively regulates immunoglobulin mediated immune response
Child terms with annotated genes: positive regulation of isotype switching (2)
Aspect: biological process
Evidence codes: IBA biological aspect of ancestor

Genes annotated directly (2):
- cd226 (CD226 molecule): involved in, IBA
- nectin2 (nectin cell adhesion molecule 2): involved in, IBA

Further genes annotated to more specific terms (2):
hmces, tp53bp1
